subtelomeric heterochromatin formation
Saccharomyces cerevisiae S288C, Gene Ontology annotations

The compaction of chromatin into heterochromatin at the subtelomeric region.

Identifier: GO:0031509
Synonyms: chromatin silencing at telomere; heterochromatic silencing at telomere; subtelomeric heterochromatin assembly; subtelomeric silencing; telomere chromatin silencing; Telomere Position Effect
Parent terms: is a constitutive heterochromatin formation
Aspect: biological process
Evidence codes: IBA biological aspect of ancestor; IDA direct assay; IEA electronic annotation; IGI genetic interaction; IMP mutant phenotype; IPI physical interaction; NAS non-traceable author statement

Genes annotated directly (71):
- MCM5 (MCM DNA helicase complex subunit MCM5): involved in, IMP PMID:16980387
- POL30 (proliferating cell nuclear antigen): involved in, IMP PMID:16157874
- NUP2 (nucleoporin NUP2): involved in, IMP PMID:16365162
- DOT1 (histone methyltransferase DOT1): involved in, IMP PMID:11029058; IMP PMID:26587833; IEA; IBA
- HST4 (NAD-dependent histone deacetylase HST4): involved in, IGI with HST3 PMID:7498786; IBA
- RAD6 (E2 ubiquitin-conjugating protein RAD6): involved in, IMP PMID:12535539; IMP PMID:9343433
- SPT21 (Spt21p): involved in, IMP PMID:21057056
- MEC3 (Mec3p): involved in, IMP PMID:9988274
- SET1 (histone methyltransferase SET1): involved in, NAS PMID:11742990; IMP PMID:11752412; IMP PMID:11805083; IGI with UniProtKB:Q15910 PMID:9214638; 2 more
- NUP145 (nucleocytoplasmic transporter NUP145): involved in, IMP PMID:16418532
- SKP1 (SCF ubiquitin ligase subunit SKP1): involved in, NAS PMID:22844255
- RKR1 (ubiquitin-protein ligase RKR1): involved in, IMP PMID:17283062
- MCM7 (DNA replication licensing factor MCM7): involved in, IMP PMID:19064704
- MPS3 (Mps3p): involved in, IMP PMID:22593213
- DLS1 (Dls1p): involved in, IMP PMID:14673157
- YPL216W (uncharacterized protein): involved in, IBA
- NPT1 (nicotinate phosphoribosyltransferase): involved in, IMP PMID:11901108
- FUN30 (DNA-dependent ATPase FUN30): involved in, IMP PMID:19956593
- SPT10 (Spt10p): involved in, IMP PMID:21057056
- MCM3 (MCM DNA helicase complex subunit MCM3): involved in, IMP PMID:19064704
- SPP1 (Spp1p): involved in, IMP PMID:11687631; NAS PMID:11742990; IMP PMID:11752412; IMP PMID:11805083
- SWD1 (COMPASS subunit protein SWD1): involved in, IMP PMID:11687631; NAS PMID:11742990; IMP PMID:11752412; IMP PMID:11805083
- SWD3 (Swd3p): involved in, IMP PMID:11687631; NAS PMID:11742990; IMP PMID:11752412; IMP PMID:11805083
- HST3 (NAD-dependent histone deacetylase HST3): involved in, IGI with HST4 PMID:7498786
- CDC53 (cullin CDC53): involved in, NAS PMID:22844255
- YKU70 (ATP-dependent DNA helicase YKU70): involved in, IMP PMID:26587833; IMP PMID:9501103
- SWD2 (WD-repeat containing protein SWD2): involved in, NAS PMID:11742990
- SCS2 (phosphatidylinositol-binding protein SCS2): involved in, IGI with MEC1 PMID:11333225; IGI with DUN1 PMID:11333225; IMP PMID:11333225; IGI with SIR2 PMID:12399377
- HIF1 (Hif1p): involved in, IGI with HHT1 PMID:14761951; IGI with HHT2 PMID:14761951; IDA PMID:15099519; IGI with HHT1 PMID:15099519; 1 more
- NUP133 (Nup133p): involved in, IMP PMID:16418532
- SIR3 (chromatin-silencing protein SIR3): involved in, IMP PMID:1913809; IMP PMID:31599702; IMP PMID:9501103
- SCP160 (Scp160p): involved in, IGI with RIF1 PMID:16632467; IGI with SIR3 PMID:16632467; IGI with RIF2 PMID:16632467; IGI with RPD3 PMID:16632467; 1 more
- NUP84 (Nup84p): involved in, IMP PMID:16418532
- PNC1 (nicotinamidase): involved in, IMP PMID:11901108
- RNA1 (GTPase-activating protein RNA1): involved in, IMP PMID:17904525
- RAP1 (DNA-binding transcription factor RAP1): involved in, IPI with SIR4 PMID:12080091; IGI with SIR3 PMID:7958893
- ADA2 (chromatin-binding transcription regulator ADA2): involved in, IMP PMID:19737915
- HAT1 (histone acetyltransferase catalytic subunit HAT1): involved in, IGI with HHT1 PMID:10982821; IGI with HHT2 PMID:10982821; IDA PMID:15099519; IGI with HHT1 PMID:15099519; 2 more
- HRT1 (SCF ubiquitin ligase complex subunit HRT1): involved in, NAS PMID:22844255
- CDC34 (SCF E2 ubiquitin-protein ligase catalytic subunit CDC34): involved in, NAS PMID:22844255
- UBP10 (ubiquitin-specific protease UBP10): involved in, IMP PMID:15721261; IMP PMID:26149687; IMP PMID:26587833
- ORC2 (origin recognition complex subunit 2): involved in, IMP PMID:16980387
- HAT2 (Hat2p): involved in, IGI with HHT1 PMID:10982821; IGI with HHT2 PMID:10982821; IDA PMID:15099519
- DOT6 (Dot6p): involved in, IMP PMID:9755194
- SUB2 (ATP-dependent RNA helicase SUB2): involved in, IMP PMID:15942929
- SDC1 (Sdc1p): involved in, IMP PMID:11687631; NAS PMID:11742990; IMP PMID:11752412; IMP PMID:11805083
- MCM10 (Mcm10p): involved in, IMP PMID:16085704
- GTR1 (Rag GTPase GTR1): involved in, IMP PMID:18258182
- INO80 (chromatin-remodeling ATPase INO80): involved in, IMP PMID:18258182
- DIA2 (DNA-binding SCF ubiquitin ligase subunit DIA2): involved in, IMP PMID:22844255; NAS PMID:22844255
- IES3 (Ies3p): involved in, IMP PMID:17562861
- YAF9 (YEATS domain-containing protein YAF9): involved in, IMP PMID:15485911
- NUP120 (Nup120p): involved in, IMP PMID:16418532
- MRC1 (chromatin-modulating protein MRC1): involved in, IMP PMID:11331602
- YKU80 (ATP-dependent DNA helicase YKU80): involved in, IMP PMID:9501103
- ASF1 (nucleosome assembly factor ASF1): involved in, IGI with RLF2 PMID:15840725
- LGE1 (Lge1p): involved in, IMP PMID:37431950
- IFH1 (Ifh1p): involved in, IMP PMID:9755194
- SAS2 (histone acetyltransferase): involved in, IDA PMID:11731479
- BRE2 (Bre2p): involved in, IMP PMID:11687631; NAS PMID:11742990; IMP PMID:11805083
- SHG1 (Shg1p): involved in, NAS PMID:11742990
- ITC1 (Itc1p): involved in, IMP PMID:14673157; IBA
- SAS3 (histone acetyltransferase): involved in, IMP PMID:11731479
- SAS4 (Sas4p): involved in, IDA PMID:11731479
- ESC1 (Esc1p): involved in, IMP PMID:12417731
- ISW2 (DNA translocase): involved in, IMP PMID:14673157
- SAS5 (Sas5p): involved in, IDA PMID:11731479
- SIR2 (NAD-dependent histone deacetylase SIR2): involved in, IMP PMID:11950950; IMP PMID:1913809; IMP PMID:9501103; IBA
- HST1 (histone deacetylase HST1): involved in, IBA
- BRE1 (E3 ubiquitin-protein ligase BRE1): involved in, IMP PMID:12535539
- SIR4 (chromatin-silencing protein SIR4): involved in, IMP PMID:1913809; IMP PMID:22654676; IMP PMID:26587833; IMP PMID:9501103

Complexes and other annotated entities (4):
- COMPASS complex: involved in, NAS PMID:11742990
- Histone acetyltransferase B: involved in, IDA PMID:15099519
- Nuclear mitotic cohesin complex: involved in, IMP PMID:30842278
- SCF-Dia2 ubiquitin ligase complex: involved in, NAS PMID:22844255
